# pharyngeal gland morphogenesis (GO:1905905)

Organism: Caenorhabditis elegans
Source: WormEnrichr library GO Biological Process AutoRIF
Set type: genes linked to the term through PubMed papers that mention both

Genes (15):
- lrp-1 (Low-density lipoprotein receptor-related protein)
- hlh-6 (Helix-loop-helix protein 6)
- daf-15 (Raptor N-terminal CASPase-like domain-containing protein)
- kel-1 (BTB domain-containing protein)
- phat-5 (ShKT domain-containing protein)
- Y76B12C.3 (Selenoprotein F;Selenoprotein F/M domain-containing protein)
- Y8A9A.2 (Flo11 domain-containing protein)
- pha-4 (Defective pharyngeal development protein 4)
- wrt-3 (Warthog protein 3)
- scl-3 (SCP domain-containing protein)
- nhr-48 (Nuclear hormone receptor family member nhr-48;Nuclear receptor domain-containing protein)
- daf-9 (3-ketosteroid oxygenase;Cytochrome P450)
- srlf-30 (SXP/RAL-2 family protein Ani s 5-like cation-binding domain-containing protein)
- peb-1 (FLYWCH-type zinc finger-containing protein peb-1)
- nas-12 (Zinc metalloproteinase nas-12)
